# KLHL2

Organism: Homo sapiens
Source: miEAA, miRTarBase mature

microRNAs (2):
hsa-miR-539-5p, hsa-miR-23b-3p
